# WAY-646426

Organism: Homo sapiens
Source: Probes & Drugs

Targets (4):
- AMPC: biochemical pActivity 5.05
- GAA (alpha glucosidase): biochemical pActivity 4.55
- LMNA (lamin A/C): biochemical pActivity 6.2
- PTPN11 (protein tyrosine phosphatase non-receptor type 11): biochemical pActivity 5.0
